Organism: Homo sapiens
Source: Rat Genome Database disease ontology annotations
Evidence codes: EXP inferred from experiment; IAGP association of genotype and phenotype; IMP mutant phenotype

Genes annotated directly (2):
- ABCA3 (ATP binding cassette subfamily A member 3): EXP from CTD; IAGP from ClinVar; IAGP from OMIM; 32 more
- F8 (coagulation factor VIII): IAGP from ClinVar PMID:25741868

Disease: Pulmonary Surfactant Metabolism Dysfunction 3
Identifier: DOID:9000122
Synonyms: ABCA3-RELATED CONDITION; ABCA3-RELATED DISORDERS; congenital pulmonary alveolar proteinosis 3; Interstitial Lung Disease Due To ABCA3 Deficiency; PRIMARY INTERSTITIAL LUNG DISEASE SPECIFIC TO CHILDHOOD DUE TO PULMONARY SURFACTANT PROTEIN ANOMALIES; SMDP3
Parent terms: is a interstitial lung disease; is a Congenital Pulmonary Alveolar Proteinosis
